Gene set: glycolytic process through glucose-6-phosphate
Species: Homo sapiens
Database: Harmonizome dataset GO Biological Process Annotations 2025
Link: http://amigo.geneontology.org/amigo/term/GO:0061620
Set type: biological process
Association: gene-biological process associations from curated gene annotations
Measurement: association by literature curation

Genes (17):
ADPGK, ENO1, ENO2, ENO3, FOXK1, FOXK2, HOOK2, HOOK3, MAP4K2, PFKL, PFKM, PFKP, PGAM2, PGAM4, PGK1, PGK2, TAC4
